Organism: Homo sapiens
Source: Harmonizome dataset GO Biological Process Annotations
Set type: biological process
Association: gene-biological process associations from curated gene annotations
Measurement: association by literature curation

Genes (11):
SLC35B1 SLC35A3 SLC35A2 SLC35B4 SLC35D1 AQP9 SLC25A33 TSPAN1 SLC19A3 SLC28A3 SLC19A2

Gene set: pyrimidine-containing compound transmembrane transport
The directed movement of a pyrimidine-containing compound across a membrane. A pyrimidine-containing compound is any compound that contains pyrimidine or a formal derivative thereof. (Gene Ontology, GO_0072531)
Link: http://amigo.geneontology.org/amigo/term/GO:0072531
